Organism: Homo sapiens
Source: miEAA, miRTarBase mature

microRNAs (41):
- hsa-let-7a-5p
- hsa-let-7b-5p
- hsa-let-7c-5p
- hsa-let-7d-5p
- hsa-let-7e-5p
- hsa-let-7f-5p
- hsa-let-7g-5p
- hsa-let-7i-5p
- hsa-miR-100-5p
- hsa-miR-103a-3p
- hsa-miR-1225-3p
- hsa-miR-1233-3p
- hsa-miR-124-3p
- hsa-miR-128-3p
- hsa-miR-1298-3p
- hsa-miR-16-5p
- hsa-miR-3126-3p
- hsa-miR-3180
- hsa-miR-3180-3p
- hsa-miR-3196
- hsa-miR-3616-5p
- hsa-miR-379-3p
- hsa-miR-411-3p
- hsa-miR-4458
- hsa-miR-4500
- hsa-miR-4667-5p
- hsa-miR-4700-5p
- hsa-miR-4795-5p
- hsa-miR-573
- hsa-miR-585-3p
- hsa-miR-637
- hsa-miR-6516-3p
- hsa-miR-665
- hsa-miR-6750-3p
- hsa-miR-6782-5p
- hsa-miR-6807-5p
- hsa-miR-6816-5p
- hsa-miR-6840-3p
- hsa-miR-7155-5p
- hsa-miR-8089
- hsa-miR-98-5p

microRNA set: RNF144B
